Neuromedin-U receptor 1 (NMUR1)
Therapeutic Target Database, literature-reported target

Gene: NMUR1
Synonyms: NMU-R1; GPR66; G-protein coupled receptor FM-3; G-protein coupled receptor 66
Function: Receptor for the neuromedin-U and neuromedin-S neuropeptides.

Drugs by highest clinical status
Investigative: PMID24999562C8d (agonist)
